# PMC7852281-TBSD A 1874532 SM2237.xlsx-clathrin Mediated endocytosis-EGFR EGFR

Organism: Homo sapiens
Source: Enrichr library Rummagene kinases
Set type: gene sets mined from supplementary tables of open-access papers
Resource: https://rummagene.com/

Genes (114):
- VAMP3 (vesicle associated membrane protein 3)
- CD4 (CD4 molecule)
- SYNJ2 (synaptojanin 2)
- LDLRAP1 (low density lipoprotein receptor adaptor protein 1)
- COPS2 (COP9 signalosome subunit 2)
- ARPC3 (actin related protein 2/3 complex subunit 3)
- SH3GL2 (SH3 domain containing GRB2 like 2, endophilin A1)
- ACTR3 (actin related protein 3)
- VAMP4 (vesicle associated membrane protein 4)
- SNAP91 (synaptosome associated protein 91)
- GRK3 (G protein-coupled receptor kinase 3)
- ACTR2 (actin related protein 2)
- COPS3 (COP9 signalosome subunit 3)
- TOR1B (torsin family 1 member B)
- CD3D (CD3 delta subunit of T-cell receptor complex)
- DAB2 (DAB adaptor protein 2)
- ARRB2 (arrestin beta 2)
- CHRM2 (cholinergic receptor muscarinic 2)
- CLTC (clathrin heavy chain)
- ARRB1 (arrestin beta 1)
- DNM1 (dynamin 1)
- OCRL (OCRL inositol polyphosphate-5-phosphatase)
- PIK3C2A (phosphatidylinositol-4-phosphate 3-kinase catalytic subunit type 2 alpha)
- UBC (ubiquitin C)
- BTC (betacellulin)
- SCARB2 (scavenger receptor class B member 2)
- TGOLN2 (trans-golgi network protein 2)
- TOR1A (torsin family 1 member A)
- TRIP10 (thyroid hormone receptor interactor 10)
- GAPVD1 (GTPase activating protein and VPS9 domains 1)
- VAMP8 (vesicle associated membrane protein 8)
- SYT11 (synaptotagmin 11)
- LDLR (low density lipoprotein receptor)
- TACR1 (tachykinin receptor 1)
- ADRB2 (adrenoceptor beta 2)
- VAMP7 (vesicle associated membrane protein 7)
- SNX9 (sorting nexin 9)
- HIP1R (huntingtin interacting protein 1 related)
- CBL (Cbl proto-oncogene)
- NEDD8 (NEDD8 ubiquitin like modifier)
- SNX18 (sorting nexin 18)
- TFRC (transferrin receptor)
- ARF6 (ARF GTPase 6)
- GAK (cyclin G associated kinase)
- CD3G (CD3 gamma subunit of T-cell receptor complex)
- CLTA (clathrin light chain A)
- AVPR2 (arginine vasopressin receptor 2)
- FNBP1L (formin binding protein 1 like)
- WASL (WASP like actin nucleation promoting factor)
- BIN1 (bridging integrator 1)
- M6PR (mannose-6-phosphate receptor, cation dependent)
- IGF2R (insulin like growth factor 2 receptor)
- SH3GL1 (SH3 domain containing GRB2 like 1, endophilin A2)
- AGTR1 (angiotensin II receptor type 1)
- ITSN2 (intersectin 2)
- TF (transferrin)
- HIP1 (huntingtin interacting protein 1)
- IL7R (interleukin 7 receptor)
- AP2B1 (adaptor related protein complex 2 subunit beta 1)
- NECAP2 (NECAP endocytosis associated 2)
- APOB (apolipoprotein B)
- STAM2 (signal transducing adaptor molecule 2)
- FCHO1 (FCH and mu domain containing endocytic adaptor 1)
- RPS27A (ribosomal protein S27a)
- FCHO2 (FCH and mu domain containing endocytic adaptor 2)
- PACSIN1 (protein kinase C and casein kinase substrate in neurons 1)
- AP2S1 (adaptor related protein complex 2 subunit sigma 1)
- UBA52 (ubiquitin A-52 residue ribosomal protein fusion product 1)
- EPN1 (epsin 1)
- SYT9 (synaptotagmin 9)
- RAB5C (RAB5C, member RAS oncogene family)
- COPS5 (COP9 signalosome subunit 5)
- DNM3 (dynamin 3)
- PICALM (phosphatidylinositol binding clathrin assembly protein)
- TGFA (transforming growth factor alpha)
- SGIP1 (SH3GL interacting endocytic adaptor 1)
- CTTN (cortactin)
- EPS15 (epidermal growth factor receptor pathway substrate 15)
- SH3KBP1 (SH3 domain containing kinase binding protein 1)
- RAB5B (RAB5B, member RAS oncogene family)
- PACSIN3 (protein kinase C and casein kinase substrate in neurons 3)
- EGF (epidermal growth factor)
- EPS15L1 (epidermal growth factor receptor pathway substrate 15 like 1)
- AMPH (amphiphysin)
- LRP2 (LDL receptor related protein 2)
- UBQLN1 (ubiquilin 1)
- FZD4 (frizzled class receptor 4)
- REPS1 (RALBP1 associated Eps domain containing 1)
- DVL2 (dishevelled segment polarity protein 2)
- HSPA8 (heat shock protein family A (Hsp70) member 8)
- AP2A1 (adaptor related protein complex 2 subunit alpha 1)
- RAB5A (RAB5A, member RAS oncogene family)
- ARPC5 (actin related protein 2/3 complex subunit 5)
- ARFGAP1 (ARF GTPase activating protein 1)
- AGFG1 (ArfGAP with FG repeats 1)
- UBQLN2 (ubiquilin 2)
- HBEGF (heparin binding EGF like growth factor)
- FNBP1 (formin binding protein 1)
- ACTB (actin beta)
- AREG (amphiregulin)
- ITSN1 (intersectin 1)
- SYT1 (synaptotagmin 1)
- PACSIN2 (protein kinase C and casein kinase substrate in neurons 2)
- STON2 (stonin 2)
- CFTR (CF transmembrane conductance regulator)
- AP2A2 (adaptor related protein complex 2 subunit alpha 2)
- DNM2 (dynamin 2)
- VAMP2 (vesicle associated membrane protein 2)
- CLTB (clathrin light chain B)
- NECAP1 (NECAP endocytosis associated 1)
- ACTG1 (actin gamma 1)
- GRK2 (G protein-coupled receptor kinase 2)
- AP2M1 (adaptor related protein complex 2 subunit mu 1)
- UBB (ubiquitin B)

Study: PMC7852281
